negative regulation of iodide transmembrane transport
Mus musculus, Gene Ontology annotations

Any process that stops, prevents or reduces the frequency, rate or extent of iodide transmembrane transport.

Identifier: GO:1904213
Synonyms: down regulation of iodide transmembrane transport; down-regulation of iodide transmembrane transport; downregulation of iodide transmembrane transport
Parent terms: is a negative regulation of anion transmembrane transport; is a negative regulation of iodide transport; is a regulation of iodide transmembrane transport
Regulates: negatively regulates iodide transmembrane transport
Aspect: biological process
Evidence codes: ISO sequence orthology

Genes annotated directly (2):
- Trpv1 (transient receptor potential cation channel, subfamily V, member 1): involved in, ISO
- Mtor (mechanistic target of rapamycin kinase): involved in, ISO
